# LTBP2

Organism: Homo sapiens
Source: Harmonizome dataset Pathway Commons Protein-Protein Interactions
Set type: interacting protein
Association: protein-protein associations from low-throughput or high-throughput protein-protein interaction data
Measurement: association by data aggregation

latent transforming growth factor beta binding protein 2. The protein encoded by this gene belongs to the family of latent transforming growth factor (TGF)-beta binding proteins (LTBP), which are extracellular matrix proteins with multi-domain structure. This protein is the largest member of the LTBP family possessing unique regions and with most similarity to the fibrillins. It has thus been suggested that it may have multiple functions: as a member of the TGF-beta latent complex, as a structural component of microfibrils, and a role in cell adhesion. [provided by RefSeq, Jul 2008] (NCBI Entrez Gene Database, 4053)

Genes (3):
- ABL1 (ABL proto-oncogene 1, non-receptor tyrosine kinase)
- FBLN5 (fibulin 5)
- FYN (FYN proto-oncogene, Src family tyrosine kinase)

Link: http://www.ncbi.nlm.nih.gov/gene/4053
